Brain ischemia
Homo sapiens, miEAA, MNDR precursor

microRNAs (542):
hsa-let-7a-1, hsa-let-7a-2, hsa-let-7a-3, hsa-let-7b, hsa-let-7c, hsa-let-7d, hsa-let-7e, hsa-let-7f-1, hsa-let-7f-2, hsa-let-7g, hsa-let-7i, hsa-mir-1-1, hsa-mir-1-2, hsa-mir-100, hsa-mir-101-1, hsa-mir-101-2, hsa-mir-103a-1, hsa-mir-103a-2, hsa-mir-103b-1, hsa-mir-103b-2, hsa-mir-105-1, hsa-mir-105-2, hsa-mir-106a, hsa-mir-106b, hsa-mir-107,
hsa-mir-10a, hsa-mir-10b, hsa-mir-1179, hsa-mir-1180, hsa-mir-1181, hsa-mir-1183, hsa-mir-1202, hsa-mir-1207, hsa-mir-122, hsa-mir-1224, hsa-mir-1227, hsa-mir-1228, hsa-mir-1229, hsa-mir-1231, hsa-mir-1233-1, hsa-mir-1233-2, hsa-mir-1234, hsa-mir-1236, hsa-mir-124-1, hsa-mir-124-2, hsa-mir-124-3, hsa-mir-1245a, hsa-mir-1245b, hsa-mir-1246, hsa-mir-1247,
hsa-mir-1249, hsa-mir-1256, hsa-mir-1258, hsa-mir-125a, hsa-mir-125b-1, hsa-mir-125b-2, hsa-mir-126, hsa-mir-1260a, hsa-mir-1266, hsa-mir-127, hsa-mir-1271, hsa-mir-1273c, hsa-mir-1275, hsa-mir-128-1, hsa-mir-128-2, hsa-mir-1285-1, hsa-mir-1285-2, hsa-mir-1286, hsa-mir-1287, hsa-mir-129-1, hsa-mir-129-2, hsa-mir-1290, hsa-mir-1293, hsa-mir-1296, hsa-mir-1297,
hsa-mir-1299, hsa-mir-1301, hsa-mir-1302-1, hsa-mir-1302-2, hsa-mir-1302-3, hsa-mir-1302-4, hsa-mir-1302-5, hsa-mir-1302-6, hsa-mir-1302-7, hsa-mir-1302-8, hsa-mir-1303, hsa-mir-1305, hsa-mir-130a, hsa-mir-130b, hsa-mir-132, hsa-mir-1322, hsa-mir-1323, hsa-mir-133a-1, hsa-mir-133a-2, hsa-mir-133b, hsa-mir-134, hsa-mir-135a-1, hsa-mir-135a-2, hsa-mir-135b, hsa-mir-136,
hsa-mir-138-1, hsa-mir-138-2, hsa-mir-139, hsa-mir-140, hsa-mir-141, hsa-mir-142, hsa-mir-143, hsa-mir-144, hsa-mir-1469, hsa-mir-146a, hsa-mir-146b, hsa-mir-1471, hsa-mir-147a, hsa-mir-147b, hsa-mir-148a, hsa-mir-148b, hsa-mir-149, hsa-mir-150, hsa-mir-151a, hsa-mir-151b, hsa-mir-152, hsa-mir-153-1, hsa-mir-153-2, hsa-mir-154, hsa-mir-155,
hsa-mir-15a, hsa-mir-15b, hsa-mir-16-1, hsa-mir-16-2, hsa-mir-17, hsa-mir-181a-1, hsa-mir-181a-2, hsa-mir-181b-1, hsa-mir-181b-2, hsa-mir-181c, hsa-mir-181d, hsa-mir-182, hsa-mir-1827, hsa-mir-183, hsa-mir-185, hsa-mir-186, hsa-mir-187, hsa-mir-188, hsa-mir-18a, hsa-mir-18b, hsa-mir-1909, hsa-mir-190a, hsa-mir-190b, hsa-mir-191, hsa-mir-1915,
hsa-mir-192, hsa-mir-193a, hsa-mir-193b, hsa-mir-194-1, hsa-mir-194-2, hsa-mir-195, hsa-mir-196a-1, hsa-mir-196a-2, hsa-mir-196b, hsa-mir-197, hsa-mir-198, hsa-mir-199a-1, hsa-mir-199a-2, hsa-mir-199b, hsa-mir-19a, hsa-mir-19b-1, hsa-mir-19b-2, hsa-mir-200a, hsa-mir-200b, hsa-mir-200c, hsa-mir-202, hsa-mir-204, hsa-mir-205, hsa-mir-208a, hsa-mir-208b,
hsa-mir-20a, hsa-mir-20b, hsa-mir-21, hsa-mir-210, hsa-mir-211, hsa-mir-2110, hsa-mir-212, hsa-mir-214, hsa-mir-215, hsa-mir-216a, hsa-mir-216b, hsa-mir-217, hsa-mir-218-1, hsa-mir-218-2, hsa-mir-22, hsa-mir-221, hsa-mir-222, hsa-mir-223, hsa-mir-224, hsa-mir-2355, hsa-mir-23a, hsa-mir-23b, hsa-mir-24-1, hsa-mir-24-2, hsa-mir-25,
hsa-mir-26a-1, hsa-mir-26a-2, hsa-mir-26b, hsa-mir-27a, hsa-mir-27b, hsa-mir-28, hsa-mir-2861, hsa-mir-296, hsa-mir-297, hsa-mir-298, hsa-mir-299, hsa-mir-29a, hsa-mir-29b-1, hsa-mir-29b-2, hsa-mir-29c, hsa-mir-300, hsa-mir-301a, hsa-mir-301b, hsa-mir-302a, hsa-mir-302b, hsa-mir-302c, hsa-mir-302d, hsa-mir-302e, hsa-mir-302f, hsa-mir-30a,
hsa-mir-30b, hsa-mir-30c-1, hsa-mir-30c-2, hsa-mir-30d, hsa-mir-30e, hsa-mir-31, hsa-mir-3130-1, hsa-mir-3130-2, hsa-mir-3148, hsa-mir-3151, hsa-mir-3163, hsa-mir-3179-1, hsa-mir-3179-2, hsa-mir-3179-3, hsa-mir-3186, hsa-mir-3196, hsa-mir-32, hsa-mir-320a, hsa-mir-320b-1, hsa-mir-320b-2, hsa-mir-320c-1, hsa-mir-320c-2, hsa-mir-320d-1, hsa-mir-320d-2, hsa-mir-320e,
hsa-mir-323a, hsa-mir-323b, hsa-mir-324, hsa-mir-325, hsa-mir-326, hsa-mir-328, hsa-mir-329-1, hsa-mir-329-2, hsa-mir-330, hsa-mir-331, hsa-mir-335, hsa-mir-337, hsa-mir-338, hsa-mir-339, hsa-mir-33a, hsa-mir-33b, hsa-mir-340, hsa-mir-342, hsa-mir-345, hsa-mir-346, hsa-mir-34a, hsa-mir-34b, hsa-mir-34c, hsa-mir-361, hsa-mir-362,
hsa-mir-363, hsa-mir-365a, hsa-mir-365b, hsa-mir-367, hsa-mir-369, hsa-mir-370, hsa-mir-371a, hsa-mir-372, hsa-mir-373, hsa-mir-374a, hsa-mir-374b, hsa-mir-375, hsa-mir-376a-1, hsa-mir-376a-2, hsa-mir-376b, hsa-mir-376c, hsa-mir-377, hsa-mir-378a, hsa-mir-378b, hsa-mir-378c, hsa-mir-378d-1, hsa-mir-378d-2, hsa-mir-378e, hsa-mir-378f, hsa-mir-378g,
hsa-mir-378h, hsa-mir-378i, hsa-mir-379, hsa-mir-381, hsa-mir-382, hsa-mir-383, hsa-mir-384, hsa-mir-3940, hsa-mir-409, hsa-mir-410, hsa-mir-411, hsa-mir-421, hsa-mir-422a, hsa-mir-423, hsa-mir-424, hsa-mir-425, hsa-mir-4257, hsa-mir-429, hsa-mir-4306, hsa-mir-431, hsa-mir-432, hsa-mir-433, hsa-mir-448, hsa-mir-449a, hsa-mir-449b,
hsa-mir-449c, hsa-mir-450a-1, hsa-mir-450a-2, hsa-mir-450b, hsa-mir-451a, hsa-mir-451b, hsa-mir-452, hsa-mir-454, hsa-mir-455, hsa-mir-483, hsa-mir-484, hsa-mir-485, hsa-mir-487a, hsa-mir-487b, hsa-mir-488, hsa-mir-489, hsa-mir-490, hsa-mir-491, hsa-mir-492, hsa-mir-493, hsa-mir-494, hsa-mir-495, hsa-mir-498, hsa-mir-499a, hsa-mir-499b,
hsa-mir-500a, hsa-mir-500b, hsa-mir-501, hsa-mir-502, hsa-mir-503, hsa-mir-504, hsa-mir-505, hsa-mir-506, hsa-mir-507, hsa-mir-508, hsa-mir-509-1, hsa-mir-509-2, hsa-mir-509-3, hsa-mir-510, hsa-mir-511, hsa-mir-512-1, hsa-mir-512-2, hsa-mir-513a-1, hsa-mir-513a-2, hsa-mir-513b, hsa-mir-513c, hsa-mir-514a-1, hsa-mir-514a-2, hsa-mir-514a-3, hsa-mir-515-1,
hsa-mir-515-2, hsa-mir-516a-1, hsa-mir-516a-2, hsa-mir-516b-1, hsa-mir-516b-2, hsa-mir-517a, hsa-mir-517c, hsa-mir-518a-1, hsa-mir-518a-2, hsa-mir-518b, hsa-mir-518c, hsa-mir-518e, hsa-mir-518f, hsa-mir-519a-1, hsa-mir-519a-2, hsa-mir-519b, hsa-mir-519c, hsa-mir-519d, hsa-mir-519e, hsa-mir-520a, hsa-mir-520b, hsa-mir-520c, hsa-mir-520d, hsa-mir-520e, hsa-mir-520f,
hsa-mir-520g, hsa-mir-520h, hsa-mir-521-1, hsa-mir-521-2, hsa-mir-522, hsa-mir-523, hsa-mir-524, hsa-mir-525, hsa-mir-526a-1, hsa-mir-526a-2, hsa-mir-526b, hsa-mir-527, hsa-mir-532, hsa-mir-539, hsa-mir-542, hsa-mir-544a, hsa-mir-544b, hsa-mir-545, hsa-mir-548a-1, hsa-mir-548a-2, hsa-mir-548a-3, hsa-mir-548b, hsa-mir-548c, hsa-mir-548d-1, hsa-mir-548d-2,
hsa-mir-550a-1, hsa-mir-550a-2, hsa-mir-550a-3, hsa-mir-550b-1, hsa-mir-550b-2, hsa-mir-551a, hsa-mir-552, hsa-mir-557, hsa-mir-561, hsa-mir-564, hsa-mir-567, hsa-mir-569, hsa-mir-570, hsa-mir-571, hsa-mir-572, hsa-mir-574, hsa-mir-575, hsa-mir-577, hsa-mir-582, hsa-mir-583, hsa-mir-584, hsa-mir-589, hsa-mir-590, hsa-mir-591, hsa-mir-592,
hsa-mir-593, hsa-mir-595, hsa-mir-596, hsa-mir-598, hsa-mir-599, hsa-mir-600, hsa-mir-601, hsa-mir-602, hsa-mir-603, hsa-mir-605, hsa-mir-608, hsa-mir-610, hsa-mir-611, hsa-mir-612, hsa-mir-614, hsa-mir-615, hsa-mir-616, hsa-mir-617, hsa-mir-619, hsa-mir-621, hsa-mir-622, hsa-mir-624, hsa-mir-625, hsa-mir-627, hsa-mir-628,
hsa-mir-629, hsa-mir-630, hsa-mir-632, hsa-mir-633, hsa-mir-635, hsa-mir-636, hsa-mir-637, hsa-mir-638, hsa-mir-640, hsa-mir-641, hsa-mir-642a, hsa-mir-642b, hsa-mir-646, hsa-mir-647, hsa-mir-648, hsa-mir-650, hsa-mir-652, hsa-mir-654, hsa-mir-655, hsa-mir-657, hsa-mir-658, hsa-mir-659, hsa-mir-660, hsa-mir-661, hsa-mir-662,
hsa-mir-663a, hsa-mir-663b, hsa-mir-668, hsa-mir-671, hsa-mir-675, hsa-mir-7-1, hsa-mir-7-2, hsa-mir-7-3, hsa-mir-708, hsa-mir-711, hsa-mir-718, hsa-mir-744, hsa-mir-758, hsa-mir-760, hsa-mir-765, hsa-mir-766, hsa-mir-767, hsa-mir-769, hsa-mir-873, hsa-mir-874, hsa-mir-885, hsa-mir-9-1, hsa-mir-9-2, hsa-mir-9-3, hsa-mir-922,
hsa-mir-92a-1, hsa-mir-92a-2, hsa-mir-92b, hsa-mir-93, hsa-mir-933, hsa-mir-935, hsa-mir-938, hsa-mir-941-1, hsa-mir-941-3, hsa-mir-941-4, hsa-mir-942, hsa-mir-944, hsa-mir-95, hsa-mir-96, hsa-mir-98, hsa-mir-99a, hsa-mir-99b
